Organism: Bos taurus
Source: Gene Ontology annotations
Aspect: biological process
Evidence codes: IEA electronic annotation

Genes annotated directly (1):
- AKAP5 (A-kinase anchoring protein 5): involved in, IEA

GO term: positive regulation of endosome to plasma membrane protein transport
Any process that activates or increases the frequency, rate or extent of endosome to plasma membrane protein transport.
Identifier: GO:1905751
Synonyms: up regulation of endosome to plasma membrane protein transport; up-regulation of endosome to plasma membrane protein transport; upregulation of endosome to plasma membrane protein transport
Parent terms: is a positive regulation of intracellular protein transport; is a positive regulation of protein localization to plasma membrane; is a regulation of endosome to plasma membrane protein transport; is a positive regulation of endocytic recycling
Regulates: positively regulates endosome to plasma membrane protein transport
